Organism: Homo sapiens
Source: miEAA, NPInter mature

microRNAs (53):
- hsa-miR-106a-3p
- hsa-miR-106b-3p
- hsa-miR-1178-3p
- hsa-miR-1256
- hsa-miR-1257
- hsa-miR-1271-5p
- hsa-miR-1306-3p
- hsa-miR-132-3p
- hsa-miR-134-5p
- hsa-miR-145-3p
- hsa-miR-181b-3p
- hsa-miR-182-3p
- hsa-miR-187-3p
- hsa-miR-20b-3p
- hsa-miR-212-3p
- hsa-miR-223-3p
- hsa-miR-302f
- hsa-miR-3065-3p
- hsa-miR-3118
- hsa-miR-3120-3p
- hsa-miR-3121-3p
- hsa-miR-3148
- hsa-miR-3163
- hsa-miR-3171
- hsa-miR-410-3p
- hsa-miR-4259
- hsa-miR-495-3p
- hsa-miR-508-3p
- hsa-miR-513c-5p
- hsa-miR-515-3p
- hsa-miR-519d-3p
- hsa-miR-519e-3p
- hsa-miR-520g-3p
- hsa-miR-520h
- hsa-miR-526b-3p
- hsa-miR-548c-3p
- hsa-miR-548d-3p
- hsa-miR-548g-3p
- hsa-miR-548p
- hsa-miR-548x-3p
- hsa-miR-570-3p
- hsa-miR-571
- hsa-miR-617
- hsa-miR-621
- hsa-miR-628-3p
- hsa-miR-629-3p
- hsa-miR-642a-5p
- hsa-miR-7-1-3p
- hsa-miR-7-2-3p
- hsa-miR-766-3p
- hsa-miR-93-3p
- hsa-miR-942-5p
- hsa-miR-96-3p

microRNA set: DNAJB11
